CMP-N-acetylneuraminate metabolic process
Danio rerio, Gene Ontology annotations

The chemical reactions and pathways involving CMP-N-acetylneuraminate, a substance composed of 5-(acetylamino)-3,5-dideoxy-D-glycero-D-galacto-non-3-ulosonic acid in glycosidic linkage with cytidine monophosphate.

Identifier: GO:0046381
Synonyms: CMP-N-acetylneuraminate metabolism
Parent terms: is a nucleotide-sugar metabolic process
Aspect: biological process
Evidence codes: IBA biological aspect of ancestor

Genes annotated directly (1):
- cmah (cytidine monophospho-N-acetylneuraminic acid hydroxylase): involved in, IBA
